Organism: Mus musculus
Source: Gene Ontology annotations
Aspect: biological process
Evidence codes: IMP mutant phenotype

Genes annotated directly (1):
- Wt1 (WT1 transcription factor): involved in, IMP PMID:10077614

GO term: negative regulation of metanephric glomerular mesangial cell proliferation
Any process that decreases the frequency, rate or extent of metanephric glomerular mesangial cell proliferation.
Identifier: GO:0072302
Parent terms: is a negative regulation of glomerular mesangial cell proliferation; is a regulation of metanephric glomerular mesangial cell proliferation
Regulates: negatively regulates metanephric glomerular mesangial cell proliferation involved in metanephros development
